microRNA set: GO0046834 lipid phosphorylation
Species: Mus musculus
Database: miEAA, miRWalk GO mature

microRNAs (2):
mmu-miR-301b-3p, mmu-miR-124-3p
